autosomal dominant cutis laxa 3
Caenorhabditis elegans, Alliance of Genome Resources disease annotations

An autosomal dominant cutis laxa characterized by thin skin with visible veins and wrinkles, cataract or corneal clouding, clenched fingers, pre- and postnatal growth retardation, moderate intellectual disability, and a combination of muscle hypotonia with brisk muscle reflexes that has material basis in heterozygous mutation in the ALDH18A1 gene on chromosome 10q24.

Identifier: DOID:0070131
Synonyms: ADCL3
Parent terms: is a autosomal dominant cutis laxa
Evidence codes: IEA electronic annotation

Associated genes (1):
- alh-13 (Glutamate 5-kinase): implicated via orthology, IEA based on ALDH18A1 (Hsa)
